DYRK4 (Homo sapiens): relations recorded in curated interaction databases

DYRK4 interacts with AIP (IntAct/BioGRID) [PMID 32707033]; ATP1A1 (IntAct/BioGRID) [PMID 23602568]; CACYBP (IntAct/BioGRID) [PMID 32707033]; CALML5 (IntAct/BioGRID) [PMID 28514442]; CDC37 (IntAct/BioGRID) [PMID 32707033]; CDIPT (IntAct) [PMID 23602568]; CNP (IntAct/BioGRID) [PMID 32707033]; CUL3 (IntAct/BioGRID) [PMID 21988832]; DDOST (IntAct/BioGRID) [PMID 32707033]; DNAJB1 (IntAct/BioGRID) [PMID 32707033]; DNAJB6 (IntAct/BioGRID) [PMID 32707033]; DYRK2 (IntAct/BioGRID) [PMID 23602568]; FBXO25 (BioGRID) [PMID 23940030]; FKBP4 (IntAct/BioGRID) [PMID 32707033]; FKBP5 (IntAct/BioGRID) [PMID 32707033]; FKBP8 (IntAct/BioGRID) [PMID 32707033]; HAX1 (IntAct/BioGRID) [PMID 23602568, 32707033]; HSP90AA1 (IntAct/BioGRID) [PMID 22939624, 25036637, 32707033]; HSP90AB1 (IntAct/BioGRID) [PMID 22939624, 32707033]; MID1 (IntAct/BioGRID) [PMID 25416956]; NEDD4 (BioGRID) [PMID 19953087]; PPP1CC (IntAct/BioGRID) [PMID 21382349]; PPP5C (IntAct/BioGRID) [PMID 32707033]; PTGES3 (IntAct/BioGRID) [PMID 32707033]; RBBP4 (BioGRID) [PMID 23602568].
DYRK4 interacts with RCN1 (IntAct/BioGRID) [PMID 23602568]; SFN (IntAct) [PMID 36931259]; ST13 (IntAct/BioGRID) [PMID 32707033]; STIP1 (IntAct/BioGRID) [PMID 32707033]; STUB1 (IntAct/BioGRID) [PMID 32707033]; TECR (IntAct/BioGRID) [PMID 23602568]; USP11 (IntAct/BioGRID) [PMID 23602568]; WDR33 (IntAct/BioGRID) [PMID 23602568]; YME1L1 (IntAct/BioGRID) [PMID 23602568]; YWHAE (IntAct) [PMID 36931259].